# mRNA alternative polyadenylation (GO:0110104)

Organism: Mus musculus
Source: miEAA, GO Annotations indirect mature

microRNAs (1):
mmu-miR-30e-5p
